Organism: Bos taurus
Source: Gene Ontology annotations
Aspect: biological process
Evidence codes: IEA electronic annotation

Genes annotated directly (1):
- LRP2 (LDL receptor related protein 2): involved in, IEA

GO term: vagina development
The reproductive developmental process whose specific outcome is the progression of the vagina over time, from its formation to the mature structure.
Identifier: GO:0060068
Parent terms: is a female genitalia development
